# positive regulation of interleukin-8 production

Organism: Canis lupus familiaris
Source: Gene Ontology annotations
Aspect: biological process
Evidence codes: IEA electronic annotation; ISS sequence or structural similarity

Any process that activates or increases the frequency, rate, or extent of interleukin-8 production.

Genes annotated directly (4):
- RAB1A (RAB1A, member RAS oncogene family): involved in, IEA; ISS
- LEP (leptin): involved in, IEA; ISS
- NOS2 (nitric oxide synthase 2): involved in, IEA; ISS
- DUOX1 (dual oxidase 1): involved in, ISS; IEA

Genes annotated directly: involved in, IEA (35):
- AFAP1L2 (actin filament associated protein 1 like 2)
- APOA2 (apolipoprotein A2)
- BCL10 (BCL10 immune signaling adaptor)
- CD2 (CD2 molecule)
- DDIT3 (DNA damage inducible transcript 3)
- F2R (coagulation factor II thrombin receptor)
- F2RL1 (F2R like trypsin receptor 1)
- FADD (Fas associated via death domain)
- FFAR2 (free fatty acid receptor 2)
- GDF2 (growth differentiation factor 2)
- HMGB1 (high mobility group box 1)
- IL17D (interleukin 17D)
- IL1B (interleukin 1 beta)
- IL6 (interleukin 6)
- LBP (lipopolysaccharide binding protein)
- MAVS (mitochondrial antiviral signaling protein)
- MYD88 (MYD88 innate immune signal transduction adaptor)
- NLRP10 (NLR family pyrin domain containing 10)
- NOD1 (nucleotide binding oligomerization domain containing 1)
- NOD2 (nucleotide binding oligomerization domain containing 2)
- PRG3 (proteoglycan 3, pro eosinophil major basic protein 2)
- PRKD2 (protein kinase D2)
- PYCARD (PYD and CARD domain containing)
- RIPK1 (receptor interacting serine/threonine kinase 1)
- SERPINE1 (serpin family E member 1)
- STAT3 (signal transducer and activator of transcription 3)
- SYK (spleen associated tyrosine kinase)
- TLR1 (toll like receptor 1)
- TLR2 (toll like receptor 2)
- TLR4 (toll like receptor 4)
- TLR8 (toll like receptor 8)
- TLR9 (toll like receptor 9)
- TNF (tumor necrosis factor)
- WNT5A (Wnt family member 5A)
- ZNF580 (zinc finger protein 580)

Identifier: GO:0032757
Synonyms: positive regulation of IL-8 production; up regulation of interleukin-8 production; up-regulation of interleukin-8 production; upregulation of interleukin-8 production
Parent terms: is a positive regulation of cytokine production; is a regulation of interleukin-8 production
Regulates: positively regulates interleukin-8 production
